GO term: histone H4R3 demethylase activity
Species: Rattus norvegicus
Database: Gene Ontology annotations
Description: Catalysis of the removal of the methyl group from a modified arginine residue at position 3 of the histone H4 protein. This is a dioxygenase reaction that is dependent on Fe(II) and 2-oxoglutarate.
Identifier: GO:0033749
Synonyms: histone demethylase activity (H4-R3 specific); histone H4-methyl-arginine-3 demethylase activity; histone H4R3me demethylase activity
Parent terms: is a 2-oxoglutarate-dependent dioxygenase activity; is a histone H4 demethylase activity
Aspect: molecular function
Evidence codes: IBA biological aspect of ancestor; ISO sequence orthology; ISS sequence or structural similarity

Genes annotated directly (1):
- Jmjd6 (jumonji domain containing 6, arginine demethylase and lysine hydroxylase): enables, ISS; IBA; ISO
